# transcription-dependent tethering of RNA polymerase II gene DNA at nuclear periphery

Organism: Xenopus tropicalis
Source: Gene Ontology annotations
Aspect: biological process
Evidence codes: IBA biological aspect of ancestor

The chromosome organization process in which the DNA sequence containing a gene transcribed by RNA polymerase II is maintained in a specific location at the nuclear periphery. In S. cerevisiae, this process involves cis-acting DNA sequences such as the TATA box and upstream activating sequence (UAS) elements, trans-acting transcriptional activators, and also the 3'-UTR of the transcript.

Genes annotated directly (3):
- nup133 (nucleoporin 133kDa): involved in, IBA
- nup155 (nucleoporin 155kDa): involved in, IBA
- rae1 (ribonucleic acid export 1): involved in, IBA

Further genes annotated to more specific terms (3):
nup107 nup98 pcid2

Identifier: GO:0000972
Parent terms: is a chromosome organization
Child terms with annotated genes: post-transcriptional tethering of RNA polymerase II gene DNA at nuclear periphery (3)
